ANKRD34A (Homo sapiens): relations recorded in curated interaction databases

ANKRD34A interacts with AFDN (IntAct/BioGRID) [PMID 27173435]; AGAP1 (IntAct/BioGRID) [PMID 27173435]; CBY1 (IntAct/BioGRID) [PMID 27173435]; CDC25B (IntAct/BioGRID) [PMID 27173435]; CDK16 (IntAct/BioGRID) [PMID 27173435]; DCLK1 (IntAct/BioGRID) [PMID 27173435]; DENND1A (IntAct/BioGRID) [PMID 27173435]; DENND4C (IntAct/BioGRID) [PMID 27173435]; DEPDC1B (IntAct/BioGRID) [PMID 27173435]; EIF4E2 (IntAct/BioGRID) [PMID 27173435]; FAM110A (IntAct/BioGRID) [PMID 27173435]; FAM110B (IntAct/BioGRID) [PMID 27173435]; FAM53C (IntAct/BioGRID) [PMID 27173435]; GAB2 (IntAct/BioGRID) [PMID 27173435]; GIGYF1 (IntAct/BioGRID) [PMID 27173435]; HDAC4 (IntAct/BioGRID) [PMID 27173435]; IER3IP1 (IntAct) [PMID 16169070]; KCTD3 (IntAct/BioGRID) [PMID 27173435]; KIF13B (IntAct/BioGRID) [PMID 27173435]; KIF1C (IntAct/BioGRID) [PMID 27173435]; KSR1 (IntAct/BioGRID) [PMID 27173435]; LIMA1 (IntAct/BioGRID) [PMID 27173435]; LRFN1 (IntAct/BioGRID) [PMID 27173435]; MAGI1 (IntAct/BioGRID) [PMID 27173435]; MAP3K21 (IntAct/BioGRID) [PMID 27173435].
ANKRD34A interacts with MAPKAP1 (IntAct/BioGRID) [PMID 27173435]; MAST3 (IntAct/BioGRID) [PMID 27173435]; MELK (IntAct/BioGRID) [PMID 27173435]; NADK (IntAct/BioGRID) [PMID 27173435]; NF1 (IntAct/BioGRID) [PMID 27173435]; PHLDB2 (IntAct/BioGRID) [PMID 27173435]; PLEKHA7 (IntAct/BioGRID) [PMID 27173435]; PPM1H (IntAct/BioGRID) [PMID 27173435]; RAB3IP (IntAct/BioGRID) [PMID 27173435]; RASAL2 (IntAct/BioGRID) [PMID 27173435]; RTKN (IntAct/BioGRID) [PMID 27173435]; SH3BP4 (IntAct/BioGRID) [PMID 27173435]; SH3PXD2A (IntAct/BioGRID) [PMID 27173435]; SIPA1L1 (IntAct/BioGRID) [PMID 27173435]; SRGAP2 (IntAct/BioGRID) [PMID 27173435]; SRSF12 (IntAct/BioGRID) [PMID 27173435]; SYDE1 (IntAct/BioGRID) [PMID 27173435]; TBC1D25 (IntAct/BioGRID) [PMID 27173435]; TESK2 (IntAct/BioGRID) [PMID 27173435]; TIAM1 (IntAct/BioGRID) [PMID 27173435]; TOP3B (BioGRID) [PMID 35748872]; USP21 (IntAct/BioGRID) [PMID 27173435]; YWHAB (BioGRID) [PMID 35271311]; YWHAE (BioGRID) [PMID 35271311]; YWHAG (BioGRID) [PMID 35271311].
ANKRD34A interacts with YWHAZ (BioGRID) [PMID 35271311]; ZBTB21 (IntAct/BioGRID) [PMID 27173435]; ZNF638 (IntAct/BioGRID) [PMID 27173435].